Organism: Rattus norvegicus
Source: Rat Genome Database disease ontology annotations
Evidence codes: ISO sequence orthology

Genes annotated directly (1):
- Ephb2 (Eph receptor B2): ISO from OMIM; ISO from ClinVar PMID:25741868

Disease: Prostate Cancer/Brain Cancer Susceptibility
Identifier: DOID:9004298
Synonyms: CAPB; PCBC
Parent terms: is a prostate cancer; is a brain cancer
